Organism: Homo sapiens
Source: Harmonizome dataset ENCODE Histone Modification Site Profiles (part 1 of 2)
Set type: histone modification site profile
Association: gene-histone modification site profile associations by modification of histone near gene in cell line
Measurement: histone DNA-binding by ChIP-seq

Genes (5156):
AAAS, AACS, AAMP, AAR2, AARS2, AARSD1, ABCA2, ABCA3, ABCA7, ABCA8, ABCB6, ABCB8, ABCC10, ABCD1, ABCD3, ABCD4, ABCF2, ABCF3, ABHD10, ABHD11, ABHD12, ABHD14A, ABHD14A-ACY1, ABHD14B, ABHD18,
ABHD3, ABHD4, ABHD6, ABHD8, ABITRAM, ABRAXAS1, ABRAXAS2, ABT1, ACAA1, ACAA2, ACACA, ACAD10, ACAD8, ACAD9, ACADS, ACADVL, ACBD4, ACBD5, ACCS, ACD, ACER2, ACER3, ACHE, ACOT13, ACOT7,
ACOT8, ACOX1, ACOX3, ACP2, ACSF2, ACTB, ACTG1, ACTL10, ACTN3, ACTR10, ACTR1B, ACTR3B, ACTR5, ACTR6, ACTR8, ACVR2A, ACY1, ACYP2, ADAM15, ADAM3A, ADAM8, ADAMTS13, ADAMTSL5, ADAT1, ADCK1,
ADCK5, ADCY3, ADGRL1, ADH5, ADHFE1, ADI1, ADISSP, ADO, ADPRS, ADRM1, ADSL, ADSS1, ADTRP, AFG1L, AFG3L1P, AFMID, AGA, AGBL3, AGGF1, AGK, AGL, AGO1, AGO4, AGTPBP1, AHCYL2,
AHI1, AHI1-DT, AHSA1, AHSA2P, AHSP, AIFM1, AIFM2, AIMP1, AIMP2, AIP, AIRIM, AJUBA, AK1, AKAP17A, AKIP1, AKNA, AKR1A1, AKR1C1, AKR1E2, AKR7A2, AKT1S1, ALAD, ALAS1, ALDH16A1, ALDH18A1,
ALDH1A1, ALDH1B1, ALDH1L2, ALDH2, ALDH4A1, ALDH5A1, ALDH6A1, ALDH9A1, ALDOA, ALDOC, ALG1, ALG10, ALG12, ALG13, ALG14, ALG2, ALG3, ALG6, ALG9, ALKBH1, ALKBH2, ALKBH3, ALKBH4, ALKBH6, ALKBH7,
ALPK1, ALYREF, AMER1, AMHR2, AMIGO2, AMZ2, ANAPC1, ANAPC11, ANAPC13, ANAPC15, ANAPC16, ANAPC4, ANGEL1, ANGEL2, ANKLE1, ANKRA2, ANKRD13A, ANKRD13B, ANKRD13D, ANKRD18B, ANKRD18DP, ANKRD20A11P, ANKRD24, ANKRD26, ANKRD30BL,
ANKRD31, ANKRD34A, ANKRD36, ANKRD36B, ANKRD37, ANKRD39, ANKRD40, ANKRD42, ANKRD49, ANKRD52, ANKRD54, ANKRD9, ANKS1A, ANKS3, ANKZF1, ANO8, ANO9, ANTKMT, ANXA4, ANXA5, AOPEP, AP1G2, AP1M1, AP1S1, AP2M1,
AP2S1, AP3M2, AP4E1, AP4M1, AP5S1, AP5Z1, APBA2, APBA3, APBB3, APEH, APEX2, APH1A, APH1B, APLF, APLNR, APOBEC3B, APOBEC3C, APOBEC3D, APOBEC3F, APOBR, APOE, APOL1, APOL2, APOO, APPBP2,
APPL1, APPL2, AQP10, AQP3, ARAF, ARAP3, ARB2A, ARFGAP1, ARFGAP3, ARFIP2, ARFRP1, ARG2, ARGFXP2, ARHGAP1, ARHGAP11A, ARHGAP11B, ARHGAP19, ARHGAP19-SLIT1, ARHGAP33, ARHGAP4, ARHGDIB, ARHGEF18, ARHGEF25, ARHGEF39, ARID3A,
ARID3B, ARID5A, ARID5B, ARL1, ARL16, ARL2, ARL2-SNX15, ARL2BP, ARL3, ARL6IP4, ARL6IP5, ARL8A, ARMC5, ARMC7, ARMCX3, ARMCX5, ARMCX5-GPRASP2, ARMCX6, ARMH3, ARPC4, ARPC4-TTLL3, ARRDC2, ARSB, ASAH2B, ASAP3,
ASB13, ASB16-AS1, ASB6, ASB8, ASCC1, ASCC2, ASF1B, ASL, ASMT, ASNSD1, ASPSCR1, ASRGL1, ASTE1, ATAD3A, ATE1, ATF6B, ATG10, ATG101, ATG16L2, ATG2A, ATG2B, ATG4B, ATG4D, ATG9A, ATMIN,
ATOSA, ATP11C, ATP13A1, ATP13A2, ATP1A1-AS1, ATP23, ATP2A1, ATP5F1A, ATP5F1D, ATP5F1E, ATP5IF1, ATP5MC1, ATP5ME, ATP5MGL, ATP5MK, ATP5PD, ATP5PF, ATP6AP1, ATP6AP2, ATP6V0E1, ATP6V0E2, ATP6V1F, ATP6V1G2, ATP6V1H, ATP8B2,
ATP8B3, ATP9B, ATPAF1, ATPAF2, ATRIP, ATRN, ATXN1, ATXN1L, ATXN7, ATXN7L1, ATXN7L2, ATXN7L3, AUP1, AURKAIP1, AURKAP1, AURKB, AVPI1, B2M, B3GAT3, B3GNT8, B4GALNT1, B4GALNT4, B4GALT2, B4GALT3, B4GALT4,
B4GALT7, B9D1, B9D2, BABAM1, BABAM2, BACC1, BAD, BAG1, BAG5, BAHCC1, BAK1, BANF1, BAP1, BATF2, BAX, BBLN, BBOF1, BBS1, BBS10, BBS12, BBS2, BBS4, BBS5, BBS7, BCAP31,
BCAR1, BCAS2, BCCIP, BCDIN3D, BCKDHA, BCKDHB, BCKDK, BCL2L12, BCL6, BCL6B, BCL7C, BCL9L, BCORL1, BCRP3, BCS1L, BECN1, BEND3, BEND6, BEST1, BET1, BET1L, BEX4, BICD1, BIRC2, BIRC5,
BIVM-ERCC5, BLMH, BLOC1S1, BLOC1S1-RDH5, BLOC1S2, BLOC1S3, BLOC1S4, BLOC1S5, BLOC1S5-TXNDC5, BLTP2, BLZF1, BMI1, BMS1, BNIP1, BORA, BORCS5, BORCS6, BORCS7, BORCS7-ASMT, BORCS8, BORCS8-MEF2B, BPHL, BPNT1, BRAP, BRAT1,
BRCA1, BRCA2, BRCC3, BRD8, BRI3, BRICD5, BRIP1, BRME1, BRMS1, BRMS1L, BRPF1, BRPF3, BSG, BSN, BSN-DT, BST2, BTBD19, BTBD2, BTBD3, BTD, BTF3L4, BTG2, BTK, BTN2A1, BTN2A2,
BTN2A3P, BTN3A2, BTRC, BUD13, BUD23, BUD31, BYSL, C10orf71, C10orf88, C10orf95, C11orf24, C11ORF48, C11orf65, C11orf68, C11orf71, C11orf96, C12orf43, C12orf57, C12orf60, C14orf39, C16orf46, C16orf86, C17orf100, C17orf58, C18ORF21,
C18orf32, C18orf54, C19orf12, C19orf25, C19orf44, C19orf47, C19orf53, C19orf73, C1GALT1C1, C1orf122, C1orf198, C1orf50, C1orf52, C1orf53, C1orf74, C1QBP, C1RL, C1RL-AS1, C20orf144, C20orf203, C20orf96, C21orf58, C21orf91, C22orf23, C2CD5,
C2orf42, C2orf68, C2orf76, C3orf18, C4orf33, C4orf46, C5orf22, C5orf34, C5orf63, C7orf25, C8orf33, C9orf40, C9orf43, CA13, CABLES2, CACNB1, CACTIN, CACTIN-AS1, CAD, CAGE1, CALCOCO2, CALM1, CALML4, CALN1, CALR,
CALR3, CAMK2G, CAMTA1, CAMTA2, CAND2, CAPG, CAPN1, CAPNS1, CARD11, CARD19, CARD6, CARD8, CARD8-AS1, CARD9, CARINH, CARS2, CASC3, CASD1, CASK, CASKIN2, CASP8, CASP8AP2, CASP9, CBFA2T2, CBLB,
CBLN3, CBR1, CBX2, CBX8, CBY1, CC2D1A, CC2D1B, CC2D2B, CCAR2, CCDC102A, CCDC102B, CCDC107, CCDC112, CCDC117, CCDC121, CCDC124, CCDC126, CCDC134, CCDC136, CCDC137, CCDC138, CCDC142, CCDC15, CCDC150, CCDC152,
CCDC159, CCDC163, CCDC167, CCDC169, CCDC169-SOHLH2, CCDC174, CCDC180, CCDC183, CCDC22, CCDC28A, CCDC28B, CCDC32, CCDC34, CCDC43, CCDC51, CCDC57, CCDC59, CCDC61, CCDC69, CCDC7, CCDC71, CCDC77, CCDC8, CCDC82, CCDC85C,
CCDC87, CCDC9, CCDC90B, CCDC97, CCN1, CCND1, CCNDBP1, CCNE1, CCNE2, CCNF, CCNG1, CCNG2, CCNL2, CCNQ, CCNYL1, CCP110, CCRL2, CCS, CCT6A2P, CCT6B, CCZ1, CCZ1B, CD2BP2, CD320, CD33,
CD3D, CD52, CD63, CD80, CD99L2, CD99P1, CDADC1, CDAN1, CDC14B, CDC20, CDC25B, CDC25C, CDC34, CDC42BPG, CDC42EP2, CDC42EP3, CDC42SE1, CDC5L, CDC6, CDCA2, CDCA3, CDCA8, CDH24, CDHR2, CDIN1,
CDIPT, CDK10, CDK11A, CDK11B, CDK19, CDK2, CDK2AP1, CDK4, CDK5R1, CDK5RAP1, CDK5RAP3, CDKL1, CDKL3, CDKN1C, CDKN2AIP, CDKN2D, CDKN3, CDPF1, CDR2L, CDS2, CEBPD, CECR7, CENATAC, CENPB, CENPBD1P,
CENPE, CENPH, CENPI, CENPK, CENPL, CENPM, CENPP, CENPQ, CENPS, CENPS-CORT, CENPV, CEP104, CEP120, CEP128, CEP131, CEP135, CEP162, CEP164, CEP170B, CEP19, CEP250, CEP55, CEP57, CEP63, CEP70,
CEP76, CEP78, CEP89, CEP97, CERCAM, CERK, CERS2, CERS5, CES2, CETN2, CETN4P, CFAP119, CFAP210, CFAP298, CFAP36, CFAP410, CFAP418, CFAP57, CFAP61, CFAP68, CFD, CFL1, CFLAR-AS1, CGRRF1, CHAC1,
CHAF1B, CHCHD10, CHCHD2, CHCHD5, CHCHD6, CHCHD7, CHD3, CHEK1, CHFR, CHIC1, CHKB, CHKB-CPT1B, CHLSN, CHM, CHML, CHMP1A, CHMP1B, CHMP2A, CHMP2B, CHMP4A, CHMP4C, CHMP6, CHPF, CHPF2, CHRNA5,
CHST10, CHST14, CHTF18, CHTF8, CHUK, CHURC1, CHURC1-FNTB, CIAO2A, CIAO2B, CIAO3, CIAPIN1, CIB2, CIC, CIDECP1, CINP, CIPC, CIRSR, CISD1, CISD3, CIT, CITED2, CKAP2, CKAP2L, CKB, CKLF,
CKLF-CMTM1, CLCF1, CLCN2, CLCN5, CLDN12, CLEC16A, CLHC1, CLIP2, CLK2, CLN3, CLN5, CLP1, CLPP, CLPTM1L, CLSTN3, CLTB, CLTCL1, CLUHP3, CLYBL, CMC4, CMPK2, CMTM3, CMTM4, CMTR1, CMTR2,
CNEP1R1, CNNM2, CNNM3, CNNM4, CNOT12, CNOT3, CNP, CNPPD1, CNPY2, CNPY4, CNTD1, CNTROB, COA3, COA4, COA5, COA8, COCH, COG1, COG5, COG6, COG7, COL4A5, COL4A6, COL6A5, COLGALT1,
COMMD1, COMMD2, COMMD4, COMMD6, COMMD7, COMMD8, COMMD9, COPA, COPB1, COPE, COPG1, COPG2, COPRS, COPS6, COPS7A, COPS7B, COPS8, COPS9, COQ10A, COQ2, COQ3, COQ4, COQ5, COQ6, COQ7,
COQ8B, COQ9, CORO1B, COX14, COX15, COX16, COX17, COX5B, COX6A1, COX6B1, COX7A2, COX7C, CPEB2, CPLANE2, CPNE3, CPNE8, CPS1, CPSF1, CPSF3, CPSF4, CPSF7, CPT2, CRACR2A, CRACR2B, CRAMP1,
CRAT, CRBN, CREBL2, CREBRF, CRELD1, CRELD2, CRIPT, CROCCP2, CROT, CRTAP, CRTC1, CRTC2, CRYL1, CRYZ, CRYZL1, CSAD, CSAG1, CSGALNACT2, CSNK1A1P1, CSNK1G1, CSRNP2, CST3, CSTB, CSTF2, CSTF2T,
CSTPP1, CTAG2, CTBS, CTC1, CTDNEP1, CTDSP1, CTDSPL, CTH, CTNNBIP1, CTNNBL1, CTNS, CTPS2, CTSA, CTSD, CTSL, CTSZ, CTU1, CTU2, CUL7, CUL9, CUTC, CWC15, CWC25, CWF19L1, CWF19L2,
CXCL2, CXCL3, CXorf38, CXorf58, CXorf65, CXXC1, CYB561, CYB561D1, CYB561D2, CYB5B, CYB5D1, CYB5R1, CYBA, CYBC1, CYCS, CYFIP1, CYP26A1, CYP2R1, CYP4V2, CYP51A1, CYREN, CYSRT1, CYTH1, CYTH2, CZIB,
D2HGDH, DAB2, DAGLB, DANCR, DAPK3, DARS2, DAZAP2, DBF4, DBF4B, DBI, DBNDD1, DBNDD2, DBP, DCAF11, DCAF13, DCAF15, DCAF17, DCAF4L2, DCAKD, DCBLD1, DCDC1, DCK, DCLRE1C, DCP1A, DCP1B,
DCPH1, DCPS, DCTD, DCTN3, DCTN5, DCTPP1, DCUN1D2, DCUN1D3, DDA1, DDB1, DDB2, DDIAS, DDIT3, DDIT4, DDN, DDRGK1, DDX11, DDX11L2, DDX12P, DDX19A, DDX19B, DDX20, DDX27, DDX28, DDX31,
DDX41, DDX49, DDX50, DDX51, DDX53, DDX54, DDX56, DDX59, DEDD2, DEF6, DEF8, DEFB133, DELE1, DENND10, DENND10P1, DENND4B, DENND5B, DENND6A, DENND6B, DENR, DEPDC1, DEPDC5, DEPDC7, DERL2, DESI1,
DET1, DEUP1, DFFB, DGCR11, DGCR6L, DGKE, DGKQ, DGLUCY, DHCR7, DHDDS, DHDH, DHFR2, DHH, DHODH, DHPS, DHRS1, DHRS12, DHRS2, DHRS4, DHRS4-AS1, DHRS7, DHTKD1, DHX30, DHX37, DHX38,
DHX40, DHX57, DHX8, DIMT1, DIPK1B, DIS3, DIS3L, DIXDC1, DKFZP434A062, DLG4, DLK1, DLX1, DLX2, DMAC1, DMAC2, DMAP1, DMC1, DMWD, DNAAF8, DNAAF9, DNAH3, DNAI1, DNAI7, DNAJB1, DNAJB9,
DNAJC10, DNAJC14, DNAJC17, DNAJC24, DNAJC27, DNAJC27-AS1, DNAJC28, DNAJC30, DNAJC8, DNAJC9, DNAJC9-AS1, DNAL1, DNAL4, DNASE1L1, DNLZ, DNPEP, DNPH1, DNTTIP1, DOCK7, DOCK8, DOCK8-AS1, DOHH, DOK1, DOK3, DOLPP1,
DORIP1, DPCD, DPF3, DPH1, DPH2, DPH3, DPH6, DPM2, DPP3, DPP7, DPP9, DPY19L3, DPY30, DRAM1, DRAP1, DRC10, DRC4, DRC8, DRG1, DRG2, DROSHA, DSCC1, DSN1, DTD1, DTD2,
DTWD2, DTX3L, DTYMK, DUS1L, DUS2, DUS3L, DUS4L, DUSP1, DUSP11, DUSP12, DUSP19, DUSP21, DUSP22, DUSP23, DUSP3, DVL2, DXO, DYM, DYNC2I2, DYNC2LI1, DYNLL1, DYNLT2, DYNLT2B, DYNLT4, DYRK1B,
DZANK1, E2F4, E2F5, E2F7, E2F8, EAF1, EAF2, EAPP, EARS2, EBNA1BP2, EBPL, ECE2, ECH1, ECHDC3, ECHS1, ECI2, ECM1, ECSIT, ECT2, EDARADD, EDC4, EDEM2, EDF1, EDRF1, EEF1A1,
EEF1AKMT1, EEF1AKMT2, EEF1AKMT3, EEF2KMT, EFCAB11, EFHB, EFHC1, EFHD2, EFL1, EFNA1, EFNA3, EFNA4, EGF, EGLN2, EGR1, EHD1, EHD2, EI24, EID1, EID2, EID2B, EID3, EIF1, EIF1AD, EIF1B,
EIF2AK2, EIF2B2, EIF2B3, EIF2B4, EIF2B5, EIF2D, EIF3CL, EIF3D, EIF3F, EIF3G, EIF3I, EIF3K, EIF4A3, EIF4E2, EIF4EBP1, EIF4EBP3, EIF4ENIF1, EIF4G3, EIF6, EIPR1, ELAC1, ELAC2, ELMO2, ELMOD2, ELMOD3,
ELOF1, ELOVL1, ELP1, ELP3, ELP5, EMC1, EMC10, EMC3, EMC6, EMC7, EMC9, EMD, EME1, EME2, EMG1, EMID1, EML3, EMP3, ENDOD1, ENDOG, ENDOV, ENGASE, ENKD1, ENO2, ENOX2,
ENSA, ENTPD5, ENTPD6, ENTPD7, ENTR1, ENTREP3, EOGT, EOLA1, EOLA2, EPB41L4A-AS1, EPB41L5, EPCAM, EPG5, EPHB4, EPHX2, EPM2A, EPN2, EPOP, EPOR, ERAL1, ERAP1, ERAP2, ERBB2, ERCC1, ERCC2,
ERCC3, ERCC4, ERCC5, ERCC6L, EREG, ERG28, ERGIC1, ERGIC3, ERI2, ERI3, ERLIN1, ERLIN2, ERMARD, ERMP1, ERO1B, ERVFRD-1, ERVK13-1, ESF1, ESR2, ESRRA, ESS2, ESYT1, ETAA1, ETFB, ETFDH,
ETFRF1, ETV3, ETV5, EVA1B, EXD2, EXOC1, EXOC3, EXOC3-AS1, EXOC3L4, EXOC7, EXOG, EXOSC1, EXOSC10, EXOSC4, EXOSC5, EXOSC6, EXOSC8, EXOSC9, F2R, F2RL3, F8, FAABTP, FAAP100, FAAP24, FABP5,
FADS1, FAHD1, FAHD2A, FAHD2B, FAM117B, FAM131A, FAM156A, FAM161B, FAM171A1, FAM185A, FAM204A, FAM216A, FAM219A, FAM219B, FAM220A, FAM229B, FAM234A, FAM241B, FAM27C, FAM32A, FAM3A, FAM50A, FAM53C, FAM76A, FAM76B,
FAM86B1, FAM86C1P, FAM86C2P, FAM86DP, FAM86EP, FAM86HP, FAM89B, FAN1, FANCA, FANCB, FANCD2, FANCE, FANCF, FANCG, FANCM, FARSA, FASTKD2, FBF1, FBXL12, FBXL15, FBXL18, FBXL19, FBXL19-AS1, FBXL20, FBXL6,
FBXL8, FBXL9P, FBXO10, FBXO17, FBXO21, FBXO24, FBXO27, FBXO4, FBXO48, FBXO6, FBXO9, FBXW4, FBXW9, FCGR2A, FCHSD1, FDX2, FDXACB1, FDXR, FERMT3, FERRY3, FES, FEZ2, FGF11, FGF5, FGFBP3,
FGFR4, FGGY, FHIP2A, FHIP2B, FHIT, FICD, FIGNL1, FIRRM, FIS1, FITM2, FIZ1, FKBP14, FKBP1AP1, FKBP2, FKBP5, FKBP8, FKBP9, FKTN, FLCN, FLII, FLJ21408, FLJ30679, FLJ37035, FLNA, FLNC,
FLOT2, FLYWCH1, FLYWCH2, FN3K, FN3KRP, FNBP1, FOS, FOXA1, FOXA3, FOXD2, FOXH1, FOXJ2, FOXM1, FOXO4, FOXP1, FOXP4, FOXRED1, FOXRED2, FPGS, FPGT, FPGT-TNNI3K, FRA10AC1, FRAT1, FRMD8, FRS3,
FSAF1, FSBP, FSIP1, FTH1, FTL, FTO, FTSJ1, FTSJ3, FUCA1, FUNDC1, FUOM, FUT2BP, FXYD5, FYRD1, FZD1, FZD4, G6PC3, GABARAPL1, GABARAPL2, GABPA, GABRE, GAD1, GADD45GIP1, GAGE12F, GAGE2C,
GAGE2E, GAGE4, GAGE5, GAGE7, GAL, GALC, GALE, GALK1, GALM, GALNS, GALNT11, GALNT4, GALT, GAMT, GANAB, GAPDH, GARIN5A, GARRE1, GAS2L1, GAS5, GATA1, GATA5, GATB, GATC, GATD3,
GBA1, GBA1LP, GBA2, GBE1, GCAT, GCC2, GCDH, GCFC2, GCH1, GCHFR, GCN1, GCNA, GDA, GDAP2, GDF15, GDI1, GDPD1, GDPD5, GEMIN2, GEMIN6, GEMIN7, GEN1, GET1, GET3, GFER,
GFM2, GFOD2, GFOD3P, GFUS, GGA1, GGA3, GGACT, GGCT, GGCX, GGT7, GHDC, GHRL, GID4, GIGYF1, GIN1, GINM1, GINS1, GINS3, GINS4, GIPC1, GIPR, GIT1, GIT2, GJD3, GK,
GLA, GLB1L, GLB1L2, GLCE, GLE1, GLI1, GLI4, GLIPR2, GLMN, GLMP, GLOD4, GLT8D1, GLTPD2, GLUD2, GLYCTK, GLYR1, GM2A, GMDS, GMEB1, GMIP, GMPPA, GMPPB, GMPR2, GNAI2, GNAZ,
GNG10, GNL3, GNPAT, GNPDA1, GNPTG, GNRHR2, GNS, GOLGA1, GOLGA2, GOLGA5, GOLGA8B, GOLGB1, GOLPH3L, GOLT1B, GON7, GORAB, GOSR1, GPALPP1, GPAM, GPATCH1, GPATCH11, GPATCH3, GPATCH4, GPC6, GPD1L,
GPER1, GPHRB, GPN1, GPN2, GPN3, GPR108, GPR137, GPR176, GPR180, GPR3, GPR68, GPRIN1, GPS1, GPSM1, GPSM2, GPX4, GRHL1, GRINA, GRIPAP1, GRN, GRPEL2, GRTP1, GRWD1, GSDMD, GSK3A,
GSPT2, GSR, GSS, GSTCD, GSTK1, GSTM4, GSTP1, GSTT1, GSTZ1, GTF2B, GTF2E1, GTF2F1, GTF2H2C, GTF2H2C_2, GTF2H5, GTF2IRD1, GTF3C1, GTF3C3, GTF3C4, GTF3C6, GTPBP1, GTPBP3, GTSE1, GTSE1-DT, GUSB,
GUSBP1, GUSBP11, GUSBP2, GUSBP4, GXYLT1, GYG1, GZF1, H1-10, H1-10-AS1, H1-3, H19, H2AC11, H2AC13, H2AC15, H2AC16, H2AC20, H2AC21, H2AC25, H2AC6, H2BC11, H2BC13, H2BC15, H2BC18, H2BC21, H2BC26,
H2BC4, H2BC9, H3-3B, H3C10, H3C13, H3C7, H4C11, H4C2, H4C3, H4C4, H4C8, H6PD, HABP4, HACD2, HACE1, HACL1, HACL2, HADHA, HADHB, HAGH, HAGHL, HARS1, HARS2, HASPIN, HAUS1,
HAUS4, HAUS5, HAUS7, HAX1, HBA1, HBA2, HBQ1, HBZ, HCFC1R1, HCFC2, HCG11, HCG25, HCN3, HCRT, HDAC10, HDAC11, HDAC4, HDAC5, HDAC6, HDAC8, HDDC3, HDGFL2, HDHD3, HDHD5-AS1, HEATR1,
HEATR3, HEATR5B, HEATR6, HEBP2, HECTD3, HELB, HELLS, HELQ, HEMK1, HEMK2, HERC2, HERC2P2, HES4, HES6, HEXA, HEXA-AS1, HEXB, HEXD, HEXIM1, HEXIM2, HEY1, HFE, HFM1, HGS, HGSNAT,
HIC2, HIF1AN, HIGD1A, HIGD2A, HIGD2B, HIKESHI, HILPDA, HINT2, HIP1, HIP1R, HIPK1, HIRIP3, HLA-E, HLCS, HMCES, HMG20B, HMGB1, HMGB2, HMGCL, HMGN1, HMGN2, HMMR, HNMT, HNRNPA0, HNRNPA1L2,
HNRNPH2, HNRNPL, HNRNPUL2, HNRNPUL2-BSCL2, HOOK2, HOXB7, HOXC4, HOXC5, HOXC6, HOXC9, HPF1, HPS1, HPS3, HPS4, HPS6, HRAS, HRC, HROB, HS1BP3, HSBP1, HSD11B1L, HSD17B10, HSD17B4, HSD3B7, HSF4,
HSPA13, HSPA8, HSPB6, HSPBAP1, HSPBP1, HTRA2, HUS1, HUS1B, HYAL3, HYPK, IARS2, ICA1, ICAM1, ICAM5, ICMT, ID1, ID2, IDE, IDH3B, IDH3G, IDNK, IDS, IDUA, IER5, IER5L,
IFI30, IFITM2, IFRD2, IFT122, IFT172, IFT20, IFT25, IFT38, IFT46, IFT52, IFT54, IFT56, IFT70A, IFT70B, IFT81, IFT88, IGBP1, IGFBP4, IGHMBP2, IGSF3, IK, IKBIP, IKBKB, IKBKG, IKZF4,
IL10RA, IL10RB, IL11RA, IL17RA, IL17RC, IL18RAP, IL23A, IL27RA, IL2RG, IL40, IL9R, ILF2, IMMT, IMP4, IMPA2, IMPACT, IMPDH1, INAFM1, INCA1, INF2, ING2, ING4, ING5, INHA, INHBE,
INKA1, INKA2, INO80B, INO80B-WBP1, INO80E, INPP5B, INPP5F, INPP5K, INPPL1, INSIG2, INTS1, INTS12, INTS15, INTS2, INTS3, INTS4, INTS6, INTS8, INTU, IPO4, IQCB1, IQCC, IQCE, IQGAP1, IQGAP3,
IQUB, IRAK1BP1, IRF1, IRF2BP1, IRF3, IRF7, IRF9, IRGQ, IRX5, ISCA2, ISG15, ISG20L2, ISL2, ISOC2, ISY1, ISY1-RAB43, ITFG2, ITGB1BP1, ITM2C, ITPA, ITPK1-AS1, ITPKA, ITPKC, ITPR1, ITPRIPL1,
ITSN1, ITSN2, IZUMO4, JKAMP, JMJD6, JMJD7, JMJD7-PLA2G4B, JRK, JRKL, JTB, JUN, JUNB, JUND, KANK2, KARS1, KAT2A, KAT5, KAT6B, KAT8, KATNB1, KATNIP, KAZALD1, KBTBD7, KCNAB2, KCNC3,
KCNE3, KCNH4, KCNH5, KCNJ16, KCNJ8, KCNQ4, KCNRG, KCTD11, KCTD13, KCTD16, KCTD18, KCTD2, KCTD21, KCTD5, KCTD6, KCTD7, KCTD9, KDELR1, KDELR3, KDM1B, KDM2B, KDM4A, KDM4D, KDM5A, KDM8,
KDSR, KEL, KHDC1, KHNYN, KIAA0040, KIAA0319L, KIAA0513, KIAA0753, KIAA1328, KIAA1586, KICS2, KIF16B, KIF18A, KIF1B, KIF1C, KIF20A, KIF3A, KIF3B, KIF3C, KIF4A, KIFAP3, KIFC3, KIZ, KLC2, KLC4,
KLF11, KLHDC2, KLHDC4, KLHDC8B, KLHL12, KLHL2, KLHL20, KLHL24, KLHL26, KLHL27, KLHL32, KLHL36, KLHL7, KMT2D, KMT5C, KNSTRN, KPNA2, KPNA5, KPTN, KRABD4, KRABD5, KRCC1, KRI1, KRT10, KRT18,
KRT19, KRT8, KRTCAP2, KXD1, L3HYPDH, L3MBTL2, LACTB, LACTB2, LAGE3, LAMB1, LAMTOR1, LAMTOR2, LAMTOR4, LAMTOR5, LANCL1, LANCL2, LANCL3, LAP3, LARGE2, LARP7, LARS2, LAS1L, LBH, LBX2, LCA5,
LCA5L, LCMT1, LCMT2, LCN2, LCP2, LDAF1, LDAH, LDLRAD3, LEKR1, LEMD2, LENG1, LENG8, LEO1, LETMD1, LGALS1, LGALS12, LGALS8-AS1, LHPP, LIAS, LIG1, LIMA1, LIMK1, LIMK2, LIN37, LIN52,
LIN7B, LINC00052, LINC00115, LINC00173, LINC00200, LINC00221, LINC00240, LINC00273, LINC00339, LINC00467, LINC00471, LINC00520, LINC00526, LINC00685, LINC01465, LINC01816, LINC02908, LINGO1, LIPT1, LIX1L, LLGL1, LLGL2, LLPH, LMAN2L, LMBRD2,
LMNB2, LMNTD2, LNX1, LOC100130705, LOC100130950, LOC100130987, LOC100131691, LOC100132356, LOC100134368, LOC100268168, LOC100287042, LOC100288069, LOC100288181, LOC100289561, LOC100294362, LOC100335030, LOC100499484, LOC100505666, LOC100506083, LOC100506178, LOC100506207, LOC100506321, LOC100506368, LOC100506469, LOC100506713,
LOC100506844, LOC100507053, LOC100507194, LOC100507250, LOC100507346, LOC100507373, LOC100507462, LOC100507501, LOC100507557, LOC100507564, LOC100630918, LOC100630923, LOC113230, LOC148413, LOC150776, LOC151174, LOC202181, LOC220729, LOC257396, LOC283335, LOC283922, LOC284023, LOC284837, LOC285074, LOC339874,
LOC344967, LOC389906, LOC391322, LOC401052, LOC439994, LOC440434, LOC440700, LOC441242, LOC441601, LOC554206, LOC641367, LOC642236, LOC642361, LOC642846, LOC642852, LOC643387, LOC644656, LOC645513, LOC652276, LOC653513, LOC654342, LOC727896, LOC728323, LOC728554, LOC728613,
LOC728739, LOC728743, LOC728752, LOC729506, LOC729609, LOC729737, LOC730101, LOC81691, LOH12CR2, LOXL3, LPAR5, LPCAT1, LPCAT2, LPCAT3, LPCAT4, LPGAT1, LPIN3, LPL, LRCH4, LRFN4, LRG1, LRIG2, LRP11, LRP8, LRRC14,
LRRC20, LRRC28, LRRC37A3, LRRC41, LRRC42, LRRC45, LRRC46, LRRC56, LRRC8E, LRRCC1, LRRIQ3, LRSAM1, LRWD1, LSG1, LSM10, LSM11, LSM14B, LSM3, LSR, LSS, LTA4H, LTB4R2, LTBP1, LTBR, LTK,
LTO1, LY6E, LY6E-DT, LYAR, LYPLA2, LYPLAL1, LYRM1, LYRM2, LYRM7, LYSET, LYSMD1, LZIC, LZTR1, M6PR, MACROD1, MAD1L1, MAD2L1, MAGEA1, MAGEA12, MAGEA3, MAGEC1, MAGEC2, MAGED1, MAGEF1, MAGEH1,
MAGOH, MAGOHB, MALAT1, MAN1B1, MAN2A2, MAN2B1, MAN2B2, MAN2C1, MANBA, MANF, MANSC1, MAP1A, MAP1LC3B2, MAP1S, MAP2K2, MAP2K5, MAP2K7, MAP3K11, MAP3K12, MAP3K3, MAP3K6, MAP7D1, MAPDA, MAPK12, MAPK15,
MAPK3, MAPK7, MAPK9, MARCHF9, MARCKSL1, MARF1, MARK4, MARS1, MARVELD1, MAST1, MAST2, MAST3, MAT2A, MATCAP1, MAU2, MAVS, MAZ, MBD1, MBD4, MBD6, MBLAC1, MBLAC2, MBOAT7, MBTD1, MBTPS2,
MCAM, MCAT, MCCC1, MCCC2, MCEE, MCF2L2, MCFD2, MCM10, MCM2, MCM3AP, MCM3AP-AS1, MCM5, MCM8, MCRIP1, MCRIP2, MCRS1, MCTS2, MDH1, MDH1B, MDK, ME1, ME2, MEAF6, MEAK7, MECR,
MED1, MED12, MED18, MED20, MED21, MED22, MED23, MED24, MED25, MED29, MED31, MED7, MED8, MEGF8, MEIG1, MEIOB, MEIS1, MELTF, MEN1, METAP1D, METRN, METTL1, METTL14, METTL15, METTL16,
METTL17, METTL18, METTL21A, METTL22, METTL23, METTL25, METTL26, METTL2A, METTL2B, METTL4, METTL6, METTL8, MEX3A, MEX3D, MFAP1, MFF, MFSD1, MFSD11, MFSD6, MFSD8, MGAT4B, MGC72080, MGRN1, MGST1, MGST3,
MIA3, MIB2, MICAL1, MICALL1, MICOS13, MICU2, MIEF2, MIEN1, MIER3, MIF, MIF4GD, MIGA1, MIIP, MINDY1, MIPEP, MIR106B, MIR1234, MIR1248, MIR1282, MIR1292, MIR1307, MIR1322, MIR135B, MIR144, MIR145,
MIR146B, MIR148A, MIR148B, MIR1539, MIR181A2HG, MIR183, MIR1908, MIR1914, MIR194-1, MIR199B, MIR21, MIR210, MIR210HG, MIR215, MIR22, MIR22HG, MIR25, MIR301A, MIR3064, MIR3124, MIR3130-1, MIR3130-2, MIR3136, MIR3140, MIR3146,
MIR3154, MIR3157, MIR3160-1, MIR3160-2, MIR3165, MIR3175, MIR3188, MIR3189, MIR3190, MIR3191, MIR3193, MIR3198-1, MIR320A, MIR320C1, MIR330, MIR3609, MIR3620, MIR3648-1, MIR3655, MIR3687-1, MIR3692, MIR374A, MIR3928, MIR3936HG, MIR3944,
MIR424, MIR425, MIR4257, MIR4269, MIR4284, MIR4322, MIR4449, MIR4458, MIR4492, MIR4513, MIR4519, MIR451A, MIR451B, MIR4530, MIR4536-1, MIR4645, MIR4646, MIR4657, MIR4658, MIR4664, MIR4667, MIR4669, MIR4706, MIR4707, MIR4721,
MIR4727, MIR4732, MIR4736, MIR4740, MIR4741, MIR4750, MIR4754, MIR4757, MIR4774, MIR4779, MIR4784, MIR484, MIR503, MIR5047, MIR545, MIR548B, MIR548K, MIR550A2, MIR550B2, MIR570, MIR581, MIR589, MIR591, MIR629, MIR636,
MIR643, MIR644A, MIR647, MIR658, MIR663A, MIR663B, MIR675, MIR762, MIR92B, MIR93, MIR937, MIR96, MIR99B, MIRLET7BHG, MIRLET7E, MIRLET7I, MIS12, MIS18A, MKNK1, MKS1, MLF1, MLF2, MLH3, MLLT10P1, MLLT11,
MLLT6, MLST8, MLXIPL, MLYCD, MMAA, MMAB, MMACHC, MMD, MMGT1, MMP17, MMRN2, MMUT, MNMIP1, MOAP1, MOB2, MOB3A, MOB3C, MOB4, MOCS1, MOCS2, MOGS, MON1A, MON1B, MORC2, MORN2,
MORN4, MOSMO, MOSPD1, MOSPD2, MOSPD3, MPC1, MPDU1, MPG, MPHOSPH10, MPI, MPND, MPPE1, MPST, MPV17, MPV17L2, MR1, MRAP2, MRE11, MREG, MRFAP1, MRGBP, MRI1, MRM1, MRM2, MRM3

Gene set: H3K79me2_K562_hg19_1
